GO term: endothelial cell apoptotic process
Species: Canis lupus familiaris
Database: Gene Ontology annotations
Description: Any apoptotic process in an endothelial cell. An endothelial cell comprises the outermost layer or lining of anatomical structures and can be squamous or cuboidal.
Identifier: GO:0072577
Synonyms: apoptosis of endothelial cells; endothelial cell programmed cell death by apoptosis; killing of endothelial cells; programmed cell death of endothelial cells by apoptosis; programmed cell death, endothelial cells
Parent terms: is a apoptotic process
Aspect: biological process
Evidence codes: IEA electronic annotation

Genes annotated directly (2):
- BMPR2 (bone morphogenetic protein receptor type 2): involved in, IEA
- TNF (tumor necrosis factor): involved in, IEA
